Organism: Homo sapiens
Source: miEAA, GO Annotations indirect mature

microRNAs (6):
hsa-miR-335-5p hsa-miR-34a-5p hsa-miR-192-5p hsa-miR-215-5p hsa-let-7b-5p hsa-miR-22-3p

microRNA set: gamma-delta T cell differentiation (GO:0042492)
